Disease: microcephaly and chorioretinopathy 2
Species: Xenopus laevis
Database: Alliance of Genome Resources disease annotations
Description: A syndrome that is characterized by delayed psychomotor development, visual impairment, and short stature and has material basis in homozygous mutation in the PLK4 gene.
Identifier: DOID:0080106
Synonyms: MCCRP2; Microcephaly and Chorioretinopathy, Autosomal Recessive, 2
Parent terms: is a autosomal recessive disease; is a Microcephaly and Chorioretinopathy
Evidence codes: IEA electronic annotation

Associated genes (2):
- plk4.L (polo like kinase 4 L homeolog): implicated via orthology, IEA based on PLK4 (Hsa)
- plk4.S (polo like kinase 4 S homeolog): implicated via orthology, IEA based on PLK4 (Hsa)
